# vascular associated smooth muscle cell development

Organism: Rattus norvegicus
Source: Gene Ontology annotations
Aspect: biological process
Evidence codes: IEA electronic annotation; ISO sequence orthology; ISS sequence or structural similarity

The process aimed at the progression of a vascular smooth muscle cell over time, from initial commitment of the cell to a specific fate, to the fully functional differentiated cell. A vascular smooth muscle cell is a non-striated, elongated, spindle-shaped cell found lining the blood vessels.

Genes annotated directly (5):
- Comp (cartilage oligomeric matrix protein): acts upstream of or within, ISO
- Hes1 (hes family bHLH transcription factor 1): involved in, IEA; ISO
- Hey2 (hes-related family bHLH transcription factor with YRPW motif 2): involved in, IEA; ISO
- Ramp2 (receptor activity modifying protein 2): involved in, ISS; ISO
- Sgcb (sarcoglycan, beta): acts upstream of or within, ISO

Genes annotated directly: involved in, ISO (4):
- Adm (adrenomedullin)
- Ednra (endothelin receptor type A)
- Efemp2 (EGF-like fibulin extracellular matrix protein 2)
- Eng (endoglin)

Further genes annotated to more specific terms (2):
Vegfa, Notch1

Identifier: GO:0097084
Synonyms: vascular smooth muscle cell development
Parent terms: is a muscle cell development; part of vascular associated smooth muscle cell differentiation
Child terms with annotated genes: cardiac vascular smooth muscle cell development (3)
